# box C/D methylation guide snoRNP complex binding

Organism: Arabidopsis thaliana
Source: Gene Ontology annotations
Aspect: molecular function
Evidence codes: IBA biological aspect of ancestor

Binding to a box C/D methylation guide snoRNP complex.

Genes annotated directly (1):
- AT1G71430 (uncharacterized protein): enables, IBA

Identifier: GO:0062064
Parent terms: is a snoRNP binding
